Organism: Homo sapiens
Source: ChEA3 tissue library, endocrine glands
Content: genes co-expressed with the factor in samples of this tissue

Co-expressed genes (300):
AMYP1, MMD2, FAM170A, CTD-3187F8.7, RPL5P31, PASD1, TUBA3GP, RP11-496I2.4, OR1N1, MED15P3, OR4C49P, OR4F6, RPL26P3, DNM1P24, AC009947.5, RP11-583F24.5, FUCA1P1, RP13-539F13.2, GOT2P5, SBK2, GJA8, RPL17P45, RP11-349A22.2, RAC1P6, OR7H2P,
RP11-142I2.1, ARL5AP2, RP11-341B24.3, HMGN2P16, AC066692.3, CYCSP53, MTCO3P20, DNM1P50, IGLVIV-64, AC011513.3, RP11-167N4.5, OR5BC1P, TMEM225, NEUROD6, CTD-2008P7.7, SUMO2P2, RP11-427G18.1, PRAMENP, AC007204.3, DPPA3P1, OR5M2P, NHERF4, KRTAP5-3, LRRC74A, RP11-697E2.9,
AP000403.3, C18orf63, ACOD1, NFU1P1, CPNE6, KHDC1L, CLUHP8, CTB-31N19.2, RP4-614C10.4, HNRNPA1P19, ZDHHC20P1, OR6C66P, RP11-430K21.2, PRAMEF13, RP11-78E6.1, RP11-424E7.6, NBPF13P, OR5H15, RP11-260A9.1, RP11-615I2.3, ICE2P2, MCHR1, EQTN, IGHV3-75, RPL7AP25,
OR10J1, OR13C1P, KRT18P45, IGLV3-12, LCN1, CYP26C1, MED15P5, RP11-515C16.1, MTCO2P20, OR52Y1P, OR4A6P, AC144838.2, RP11-321E2.7, OR51A1P, MIPEPP2, USP17L18, RPS23P2, TRGV8, RP5-1119A7.11, OR7E110P, HNRNPKP1, AC090505.5, OR7E8P, RP11-321E2.9, HNRNPA1P60,
BTNL3, RP11-536C10.20, RP11-321E2.8, RPS26P43, NPM1P11, IRX4, IGKV1OR9-2, RP11-640M9.4, NKX6-3, RP11-402P6.13, DNM1P32, USP17L3, IGKV1OR2-1, ARL6IP1P1, GUCA1A, C8A, EN1, POU4F2, COX6CP16, LCN8, AC064853.3, RP11-14J16.1, NOBOX, RP11-428J1.2, GPR179,
SYCE3, OR1H1P, CH17-164J11.1, RP11-545G3.2, AC073135.4, PRAMEF14, OR10J3, RP11-810P12.1, FAM86LP, FADS2B, B3GAT3P1, IGLV4-3, RP11-479F13.1, IGKV1D-33, KHSRPP1, IL17REL, TBC1D3P3, RPL29P30, GAPDHP47, MYO5BP1, ADAMTS8, MARK2P9, ATP5MC1P8, USP17L1, WIZP1,
RP11-119H12.3, RP11-411B10.4, DMRTC1, CTD-2266L18.1, CTC-559E9.12, AL121578.7, SLC25A6P3, RP13-254B10.1, RP11-388M20.7, RPL36AP45, THAP12P4, CCNB2P1, OR13D3P, HMGB3P21, UBQLNL, TREML3P, TMEM132C, IGLL1, CTB-167G5.3, IGKV1OR10-1, FAM197Y7, RP11-686G8.1, RP11-401E5.2, C5orf58, AC004893.10,
OR6C74, APOC4-APOC2, PROKR1, SPHKAP, KCNK16, USP17L17, USP17L15, IGLL3P, C9orf50, HNRNPA1P57, KRT17P5, HPX, RP11-551L14.7, ALG1L13P, SCDP1, SLC4A1APP1, CCL4L2, NEFHP1, MRGPRX3, PMS2P6, ZSWIM3, HLA-DRB6, DUX4L18, AANAT, OR13D1,
NODAL, OLIG3, RXFP3, CCL25, RP11-529J17.3, RP11-411B10.5, SPDYE7P, VSIG10L, RPL6P12, GPRC5D, DPPA3P2, KRT73, FNDC8, SPATA31F3, CCDC74A, CPNE9, RP11-1099M24.8, CPA1, KLK8, AC130360.7, RP11-153M7.1, PHB1P20, RP11-490K7.4, CLCN1, ACR,
DMRTA2, RP11-295P22.2, UBE2L4, PPIAL4F, CT476828.20, RP11-17M15.2, CDC27P1, SAMM50P1, CH17-53B9.2, SRMP2, DNAH8, RP11-33A14.3, WBP1LP2, CHRNB2, GRK6P1, FAM166AP7, PCDHGA4, RP11-315D13.1, DUX4L26, SCN5A, FAM197Y8, NR2E3, CTAGE11P, USP41P, RUFY4,
AGXT2, HMGB3P20, KIF25, FCN2, KCNH1, KRTAP5-4, CIMIP5, XXBAC-BPG111L9.8, ELOCP31, SLC13A2, PM20D1, GLYCTK, CNTN2, RP11-154P18.2, KRTAP10-11, ABC13-47488600E17.1, LLNLR-304A6.2, RP11-111F5.2, UNC119, RP11-402P6.12, CT476828.21, CT476828.5, KRT17P7, RPS5P7, TMEM187,
PPIAP19, PRICKLE3, RP11-536P16.5, PDZD9, SLC47A1P1, RP11-62G11.1, FUT3, ZNF812P, CA7, CCKBR, NUTM2F, TECTB, NBEAP3, SPHAR, NBPF17P, RP11-552F3.12, MICOS10P3, PSG10P, ZNF33BP1, DUX4L17, AF277315.13, FMO1, HMGB1P46, DUSP13B, NOL3

Transcription factor: CREB3L3 (cAMP responsive element binding protein 3 like 3)
